Organism: Homo sapiens
Source: DISEASES (Jensen lab), knowledge channel; confidence from 1 to 5

Genes annotated directly: confidence 5, MedlinePlus (6):
FBN2, MYBPC1, MYH3, TNNI2, TNNT3, TPM2

Further genes annotated to more specific terms (1):
- UBA1 (ubiquitin like modifier activating enzyme 1)

Term: distal arthrogryposis
A muscle tissue disease characterized by congenital joint contractures of hand and feet.
Identifier: DOID:0050646
Synonyms: distal arthrogryposis multiplex congenita
Parent terms: is a arthrogryposis multiplex congenita; is a muscle tissue disease
Child terms with annotated genes: congenital contractural arachnodactyly (1); distal arthrogryposis type 1 (2); Freeman-Sheldon syndrome (1); X-linked spinal muscular atrophy 2 (1); Distal Arthrogryposis Type 2 (4)
